Organism: Macaca mulatta
Source: Gene Ontology annotations
Aspect: cellular component
Evidence codes: IBA biological aspect of ancestor; IEA electronic annotation

Genes annotated directly (2):
- DNAAF5: is active in, IBA
- DNAAF8: is active in, IBA | located in, IEA

Genes annotated directly: located in, IEA (12):
DNAAF10 DNAAF2 DNAAF3 DNAAF4 DNAI2 DNAI4 RUVBL1 RUVBL2 SPAG1 STIP1 WDR18 ZMYND10

GO term: dynein axonemal particle
An aggregation of axonemal dyneins, their specific assembly factors, and broadly-acting chaperones that is located in the cytoplasm.
Identifier: GO:0120293
Parent terms: is a intracellular membraneless organelle; part of cytoplasm
